# negative regulation of insulin receptor signaling pathway (GO:0046627)

Organism: Danio rerio
Source: FishEnrichr library GO Biological Process GeneRIF Predicted zscore
Set type: genes predicted for the term from their co-expression with genes already linked to it

Genes (88):
rac1a elavl1a slc16a1b and2 mmp11a apela tbx16 prdm5 fzd2 akap12b snai1a tp53 sox11a hspb1 cyp26a1 itga8 smarca4a foxh1 mych wnt5b mpeg1.1 sox19a pou5f3 rarab nipblb
tcf3a syk dvl2 dkc1 snw1 chd7 entpd1 lyn smo hcfc1a yap1 ccnd1 vap plxnb2a.1 hdac1 msgn1 fbl nom1 gcgra sox5 gata2a fbln1 pip5k1aa etv4 her7
eif4ebp3l asb11 brd2a hmcn2 her5 havcr1 bmp7a crabp2b her1 igf2bp1 cdx4 snu13b sall4 hes6 vox gli2a mcamb ryk slc43a1a itga5 pcdh18b inpp5d enpp1 kremen1 fgfr1a
cers2b ddx39ab fermt2 dusp6 ror2 amotl2a sox3 hes1 gpc4 foxi1 stat3 mapk14a adgrg6
